# scoliosis

Organism: Homo sapiens
Source: Rat Genome Database disease ontology annotations
Evidence codes: EXP inferred from experiment; IAGP association of genotype and phenotype; ISO sequence orthology; ISS sequence or structural similarity

A bone structure disease characterized by an appreciable lateral deviation in the normally straight vertical line of the spine.

Genes annotated directly (234):
- ABCD4: IAGP from ClinVar PMID:25741868
- ADAMTS17: IAGP from ClinVar PMID:25741868
- ADAMTS2: IAGP from ClinVar PMID:25741868
- ADNP: IAGP from ClinVar; IAGP from ClinVar PMID:25741868
- AHDC1: IAGP from ClinVar PMID:24791903
- ALG1 (ALG1 chitobiosyldiphosphodolichol beta-mannosyltransferase): IAGP from ClinVar PMID:17576681; IAGP from ClinVar PMID:25741868
- ALKBH8 (alkB homolog 8, tRNA methyltransferase): IAGP from ClinVar PMID:25741868
- ALMS1: IAGP from ClinVar PMID:25741868
- AMER1: IAGP from ClinVar PMID:25741868
- ARF3: IAGP from ClinVar PMID:25741868
- ARID1B: IAGP from ClinVar PMID:17576681; IAGP from ClinVar PMID:23815551; IAGP from ClinVar PMID:23929686
- ASXL1: IAGP from ClinVar; IAGP from ClinVar PMID:16412590
- ASXL3: IAGP from ClinVar; IAGP from ClinVar PMID:25741868; IAGP from ClinVar PMID:26647312
- ATM: IAGP from ClinVar PMID:11889466
- ATP8A2: IAGP from ClinVar PMID:25741868
- AUTS2: IAGP from ClinVar PMID:25741868
- BICD2: IAGP from ClinVar PMID:25741868
- BMPER: IAGP from ClinVar PMID:25741868
- CACNA1A (calcium voltage-gated channel subunit alpha1 A): IAGP from ClinVar PMID:17576681; IAGP from ClinVar PMID:28492532
- CACNA1C: IAGP from ClinVar PMID:25741868
- CACNA1D: IAGP from ClinVar PMID:28492532
- CACNA1E: IAGP from ClinVar PMID:25741868
- CAMTA1: IAGP from ClinVar PMID:25741868
- CASK: IAGP from ClinVar PMID:18414213
- CAV1 (caveolin 1): IAGP from ClinVar PMID:25741868
- CBS (cystathionine beta-synthase): IAGP from ClinVar PMID:10363126
- CCND2 (cyclin D2): IAGP from ClinVar PMID:25741868
- CDH23: IAGP from ClinVar PMID:28492532
- CDK13: IAGP from ClinVar PMID:25741868
- CEP290: IAGP from ClinVar PMID:25741868
- CHD7: IAGP from ClinVar PMID:16400610; IAGP from ClinVar PMID:25741868
- CHRNG: IAGP from ClinVar PMID:16826520
- COL11A2 (collagen type XI alpha 2 chain): IAGP from ClinVar PMID:25633957
- COL12A1: IAGP from ClinVar PMID:28492532
- COL1A1: IAGP from ClinVar PMID:25741868
- COL2A1: IAGP from ClinVar PMID:16752401; IAGP from ClinVar PMID:17078022
- COL5A1: IAGP from ClinVar PMID:25741868
- COL5A2: IAGP from ClinVar PMID:17576681
- COL6A1: IAGP from ClinVar PMID:25741868
- COLQ: IAGP from ClinVar PMID:10665486
- CREBBP: IAGP from ClinVar; IAGP from ClinVar PMID:25741868
- CSMD1: IAGP from ClinVar PMID:25741868
- CTSK: IAGP from ClinVar PMID:10074491; IAGP from ClinVar PMID:24767306
- CUL4B (cullin 4B): IAGP from ClinVar PMID:10978355; IAGP from ClinVar PMID:25741868
- CYC1: IAGP from ClinVar PMID:28492532
- DDX3X: IAGP from ClinVar; IAGP from ClinVar PMID:25741868
- DENND5B: IAGP from ClinVar PMID:25741868
- DHTKD1: IAGP from ClinVar PMID:25741868
- DLG4: IAGP from ClinVar PMID:25741868
- DLL3: EXP from CTD PMID:17849441
- DMD: IAGP from ClinVar PMID:11524473; IAGP from ClinVar PMID:16770791
- DNAH11: IAGP from ClinVar PMID:25741868
- DNASE1L3: IAGP from ClinVar PMID:25741868
- DOK7: IAGP from ClinVar PMID:16794080; IAGP from ClinVar PMID:16917026
- DYNC1H1: IAGP from ClinVar PMID:25741868
- DYNC2H1: IAGP from ClinVar PMID:22499340
- DYRK1A: IAGP from ClinVar; IAGP from ClinVar PMID:25741868
- DYSF: IAGP from ClinVar PMID:11468312
- ECEL1: IAGP from ClinVar PMID:23236030; IAGP from ClinVar PMID:23261301; IAGP from ClinVar PMID:28492532
- EFEMP1: IAGP from ClinVar PMID:25741868
- EHMT1: IAGP from ClinVar PMID:15805155
- ELP1: IAGP PMID:11097445
- EMC1: IAGP from ClinVar PMID:25741868
- EP300: IAGP from ClinVar PMID:25741868
- FBN1: IAGP from ClinVar; IAGP from ClinVar PMID:10874320; IAGP from ClinVar PMID:11826022; 7 more
- FBN2: IAGP from ClinVar PMID:17576681; IAGP PMID:24833718; IAGP from ClinVar PMID:25741868; 1 more
- FGFR3: ISS from MouseDO
- FLVCR1: IAGP from ClinVar PMID:21070897; IAGP from ClinVar PMID:25741868; IAGP from ClinVar PMID:28492532
- FN1: IAGP from ClinVar PMID:25741868
- FOXG1: IAGP from ClinVar PMID:25741868
- FXR1: IAGP from ClinVar PMID:25741868
- GABRB2: IAGP from ClinVar PMID:25741868
- GABRB3: IAGP from ClinVar PMID:23934111
- GALNS: IAGP from ClinVar PMID:16287098
- GARS1 (glycyl-tRNA synthetase 1): IAGP from ClinVar PMID:25741868
- GBE1: IAGP from ClinVar PMID:25741868
- GDF3: IAGP from ClinVar PMID:25741868
- GLI3: IAGP from ClinVar PMID:20672375
- GLMN: IAGP from ClinVar PMID:25741868
- GNAS: IAGP from ClinVar PMID:25741868
- GNB1L: IAGP from ClinVar PMID:22095694
- GRIN1: IAGP from ClinVar PMID:25741868
- GRIN2A: IAGP from ClinVar; IAGP from ClinVar PMID:26467025
- GRIN2B: IAGP from ClinVar; IAGP from ClinVar PMID:25741868
- HACE1: IAGP from ClinVar PMID:26424145
- HARS1 (histidyl-tRNA synthetase 1): IAGP from ClinVar PMID:25741868
- HUWE1: IAGP from ClinVar PMID:25741868
- IDS: IAGP from ClinVar PMID:25741868
- IFIH1 (interferon induced with helicase C domain 1): IAGP from ClinVar PMID:25620204
- IGHMBP2 (immunoglobulin mu DNA binding protein 2): IAGP from ClinVar PMID:23566544
- INSR: IAGP from ClinVar PMID:25741868
- ITPR1: IAGP from ClinVar PMID:10664581
- JAG1: IAGP from ClinVar PMID:25741868
- KCNA1: IAGP from ClinVar PMID:23349320
- KCNQ2: IAGP from ClinVar PMID:12742592
- KCNT1: IAGP from ClinVar PMID:25741868
- KDM3B: IAGP from ClinVar PMID:25741868
- KIF1A: IAGP from ClinVar PMID:25265257; IAGP from ClinVar PMID:25741868
- KIF1B: IAGP from ClinVar PMID:25741868
- KLHL40: IAGP from ClinVar PMID:25741868
- KMT2D: IAGP from ClinVar PMID:28492532
- KRAS: IAGP from ClinVar PMID:20147967; IAGP from ClinVar PMID:25741868
- LAMA2: IAGP from ClinVar PMID:18700894
- LARP7: IAGP from ClinVar PMID:25741868
- LINS1: IAGP from ClinVar PMID:28492532
- LMNA: IAGP from ClinVar PMID:25741868
- LONP1: IAGP from ClinVar PMID:25741868
- LOXHD1: IAGP from ClinVar PMID:24033266
- LRP2: IAGP from ClinVar PMID:25741868
- LRP5: IAGP from ClinVar PMID:25741868
- LTBP2 (latent transforming growth factor beta binding protein 2): IAGP from ClinVar PMID:25741868
- MAGEL2: IAGP from ClinVar; IAGP from ClinVar PMID:25473036
- MAN1B1: IAGP from ClinVar PMID:24566669
- MAP2K2: IAGP from ClinVar PMID:17366577
- MAPKBP1: IAGP from ClinVar PMID:25741868
- MARK2: IAGP from ClinVar PMID:25741868
- MECP2: IAGP from ClinVar PMID:10767337; IAGP from ClinVar PMID:25741868
- MED12: IAGP from ClinVar PMID:25741868
- METTL23: IAGP from ClinVar PMID:24501276
- MFN2: IAGP from ClinVar PMID:16762064; IAGP from ClinVar PMID:25741868
- MIPEP: IAGP from ClinVar PMID:25741868
- MMP1: ISO PMID:21554726
- MORC2: IAGP from ClinVar PMID:25741868
- MRE11: IAGP from ClinVar PMID:23080121
- MT-ND1: IAGP from ClinVar PMID:23246842
- MYH11: IAGP from ClinVar PMID:25741868
- MYH3 (myosin heavy chain 3): IAGP from ClinVar PMID:17576681; IAGP from ClinVar PMID:25741868; IAGP from ClinVar PMID:29805041
- MYH7 (myosin heavy chain 7): IAGP from ClinVar PMID:17576681; IAGP from ClinVar PMID:25741868
- MYO15A: IAGP from ClinVar PMID:24033266
- MYO18B: IAGP from ClinVar PMID:25741868
- MYT1L: IAGP from ClinVar; IAGP from ClinVar PMID:25741868
- NADSYN1: IAGP from ClinVar PMID:25741868
- NALCN: IAGP from ClinVar PMID:25683120; IAGP from ClinVar PMID:25741868
- NF1: IAGP from ClinVar PMID:10712197; IAGP from ClinVar PMID:17576681
- NFIB: IAGP from ClinVar PMID:25741868
- NGLY1: IAGP from ClinVar PMID:24651605
- NHS: IAGP from ClinVar PMID:14564667
- NONO: IAGP from ClinVar PMID:25741868
- NOTCH1: EXP from CTD PMID:17849441
- NSD1: IAGP from ClinVar PMID:12464997
- NTRK1: IAGP from ClinVar PMID:10861667
- OBSL1 (obscurin like cytoskeletal adaptor 1): IAGP from ClinVar PMID:19481195
- OGT: IAGP from ClinVar PMID:25741868
- OSGEP (O-sialoglycoprotein endopeptidase): IAGP from ClinVar PMID:25741868
- PCDH19: IAGP from ClinVar; IAGP from ClinVar PMID:25741868
- PDCD10: IAGP from ClinVar PMID:15543491
- PDE6A: IAGP from ClinVar PMID:22128245
- PDGFRB: IAGP from ClinVar PMID:25741868
- PDHA1: IAGP from ClinVar PMID:25741868
- PEX6: IAGP from ClinVar PMID:15542397
- PHIP: IAGP from ClinVar PMID:25741868
- PIEZO2: IAGP from ClinVar; IAGP from ClinVar PMID:25741868
- PKD1 (polycystin 1, transient receptor potential channel interacting): IAGP from ClinVar PMID:25741868
- PLA2G6: IAGP from ClinVar PMID:19138334
- PLCG1: IAGP from ClinVar PMID:25741868
- PLOD1: IAGP from ClinVar PMID:10874315
- PLS3: IAGP from ClinVar PMID:25741868
- PMP22: IAGP from ClinVar PMID:10078969; IAGP from ClinVar PMID:10399754
- POC5 (POC5 centriolar protein): IAGP from ClinVar PMID:25642776
- POGZ: IAGP from ClinVar PMID:25741868
- POLR3A (RNA polymerase III subunit A): IAGP from ClinVar PMID:25741868
- POMT1: IAGP from ClinVar PMID:17878207
- PPP2R5C: IAGP from ClinVar PMID:25741868
- PPP2R5D (protein phosphatase 2 regulatory subunit B'delta): IAGP from ClinVar PMID:25741868
- PQBP1: IAGP from ClinVar PMID:21267006
- PTCH1: IAGP from ClinVar PMID:25741868
- PTPN11: IAGP from ClinVar PMID:11992261; IAGP from ClinVar PMID:24033266
- PURA: IAGP from ClinVar PMID:25741868
- PYCR1: IAGP from ClinVar PMID:19576563
- QARS1: IAGP from ClinVar PMID:24656866
- RAC1: IAGP from ClinVar PMID:25741868
- RNASEH2B: IAGP from ClinVar PMID:16845400
- RNU6ATAC (RNA, U6atac small nuclear): IAGP from ClinVar PMID:25741868
- ROGDI: IAGP from ClinVar PMID:22424600
- RPL13: IAGP from ClinVar PMID:23956136
- RPS6KA3: IAGP from ClinVar PMID:25741868
- RYR1: IAGP from ClinVar PMID:15731587; IAGP from ClinVar PMID:16621918; IAGP from ClinVar PMID:25658027; 1 more
- SACS: IAGP from ClinVar PMID:25741868
- SATB2: IAGP from ClinVar PMID:25533962
- SCAF4: IAGP from ClinVar PMID:25741868
- SCN1A: IAGP from ClinVar PMID:17347258
- SCN2A: IAGP from ClinVar; IAGP from ClinVar PMID:12620097; IAGP from ClinVar PMID:22495306; 3 more
- SCN8A: IAGP from ClinVar; IAGP from ClinVar PMID:25741868
- SELENON: IAGP from ClinVar PMID:12192640; IAGP from ClinVar PMID:17576681; IAGP from ClinVar PMID:25741868
- SETD5: IAGP from ClinVar PMID:25741868; IAGP from ClinVar PMID:28492532
- SH3TC2: IAGP from ClinVar PMID:14574644
- SIN3A: IAGP from ClinVar PMID:25741868
- SLC25A4: IAGP from ClinVar PMID:25741868
- SLC2A10: IAGP from ClinVar PMID:17935213
- SLC9A6: IAGP from ClinVar PMID:25741868
- SMARCAL1 (SNF2 related chromatin remodeling annealing helicase 1): IAGP from ClinVar PMID:11799392
- SNAP25: IAGP from ClinVar PMID:25741868
- SOS1: IAGP from ClinVar PMID:17143285
- SOX9: IAGP from ClinVar PMID:25741868
- SPOP: IAGP from ClinVar PMID:25741868
- SPTBN1: IAGP from ClinVar PMID:25741868
- SPTBN4: IAGP from ClinVar PMID:28540413
- SQSTM1: IAGP from ClinVar PMID:24042580
- STX1B (syntaxin 1B): IAGP from ClinVar PMID:25741868
- STXBP1: IAGP from ClinVar; IAGP from ClinVar PMID:25741868
- SYT1: IAGP from ClinVar PMID:15456828
- TAPT1: IAGP from ClinVar PMID:25741868
- TBCD (tubulin folding cofactor D): IAGP from ClinVar PMID:25741868; IAGP from ClinVar PMID:28492532
- TBX2: IAGP from ClinVar PMID:25741868
- TBX6: IAGP from ClinVar PMID:25564734
- TCF20: IAGP from ClinVar PMID:25741868
- TCF4: IAGP from ClinVar; IAGP from ClinVar PMID:25741868
- TENM4: IAGP from ClinVar PMID:25741868
- TGFB3: IAGP from ClinVar PMID:25741868
- TGFBR2: IAGP from ClinVar PMID:18781618
- TMCO1: IAGP from ClinVar PMID:25741868
- TP63 (tumor protein p63): IAGP from ClinVar PMID:10535733
- TPH1: IAGP PMID:18794762
- TRIO: IAGP from ClinVar PMID:25741868
- TRPS1: IAGP from ClinVar PMID:11112658; IAGP from ClinVar PMID:25741868
- TRPV4: IAGP from ClinVar PMID:15152081
- TSPEAR (thrombospondin type laminin G domain and EAR repeats): IAGP from ClinVar PMID:24033266
- TTN (titin): IAGP from ClinVar PMID:17576681; IAGP from ClinVar PMID:25741868
- TUBB2B: IAGP from ClinVar PMID:23001566
- TUBB3: IAGP from ClinVar PMID:18414213
- TUBB4A: IAGP from ClinVar PMID:22791712
- UBR5: IAGP from ClinVar PMID:25741868
- UGP2: IAGP from ClinVar PMID:25741868
- UNC80: IAGP from ClinVar PMID:28492532
- UPF3B: IAGP from ClinVar PMID:16199547
- UTP20: IAGP from ClinVar PMID:25741868
- WDR44: IAGP from ClinVar PMID:25741868
- WWC3: IAGP from ClinVar PMID:25741868
- XYLT2: IAGP from ClinVar PMID:26027496
- YARS2: IAGP from ClinVar PMID:25638461
- ZBTB47: IAGP from ClinVar PMID:25741868
- ZIC2: IAGP from ClinVar PMID:11285244
- ZNF335: IAGP from ClinVar PMID:25741868
- ZNF469: IAGP from ClinVar PMID:25741868

Genes annotated directly: IAGP from ClinVar (26):
- ADAR (adenosine deaminase RNA specific)
- ANKRD11 (ankyrin repeat domain 11)
- BDP1 (BDP1 general transcription factor IIIB subunit)
- CAMK2B (calcium/calmodulin dependent protein kinase II beta)
- CHAMP1 (chromosome alignment maintaining phosphoprotein 1)
- COQ8B (coenzyme Q8B)
- CSNK2B (casein kinase 2 beta)
- DEPDC5 (DEP domain containing 5, GATOR1 subcomplex subunit)
- DPF2 (double PHD fingers 2)
- EFTUD2 (elongation factor Tu GTP binding domain containing 2)
- FRMPD4 (FERM and PDZ domain containing 4)
- GFAP (glial fibrillary acidic protein)
- HECW2 (HECT, C2 and WW domain containing E3 ubiquitin protein ligase 2)
- IL1RAPL1 (interleukin 1 receptor accessory protein like 1)
- KIF5B (kinesin family member 5B)
- KMT5B (lysine methyltransferase 5B)
- PCNT (pericentrin)
- SLC17A5 (solute carrier family 17 member 5)
- SLC35A2 (solute carrier family 35 member A2)
- SLC6A1 (solute carrier family 6 member 1)
- SMARCE1 (SWI/SNF related BAF chromatin remodeling complex subunit E1)
- STAT3 (signal transducer and activator of transcription 3)
- STT3A (STT3 oligosaccharyltransferase complex catalytic subunit A)
- TGFBR1 (transforming growth factor beta receptor 1)
- TRAF7 (TNF receptor associated factor 7)
- USP9X (ubiquitin specific peptidase 9 X-linked)

Shown not to apply (1):
- TPH1 : no association, IAGP PMID:21192222; IAGP PMID:21308753

Further genes annotated to more specific terms (48):
ARID1A HOXD11 PDZD4 NBAS ADGRG6 ROBO3 DCC PRDM13 AP4S1 ZNF407 MAPK7 ELAC2 ERCC6 HOXD10 CELSR2 SLC6A9 COL1A2 VPS13B MED13L DEAF1 KIF7 ARVCF GPD1 EXT2 HMGCS1
HOXC10 RIN2 SGSH FNDC1 PGAP3 L1CAM MBTPS1 PAX7 PRMT5 DHRS3 FKBP14 FLNB SLC22A5 H1-4 GREB1L ASPM SLC10A7 AR ACTA1 ATP1A3 HOXA11 RUNX3 ACTB

Identifier: DOID:0060249
Synonyms: scolioses
Parent terms: is a bone structure disease; is a Spinal Curvatures
Child terms with annotated genes: idiopathic scoliosis (14); craniosynostosis-scoliosis syndrome (1); congenital myopathy 19 (1); spondylocarpotarsal synostosis syndrome (2); rigid spine muscular dystrophy 1 (6); parastremmatic dwarfism (1); Short Stature, Amelogenesis Imperfecta, and Skeletal Dysplasia with Scoliosis (1); Tsukahara Syndrome (1); Macrocephaly, Alopecia, Cutis Laxa, and Scoliosis (1); CEREBELLAR DYSFUNCTION, IMPAIRED INTELLECTUAL DEVELOPMENT, AND HYPOGONADOTROPIC HYPOGONADISM (1); Familial Horizontal Gaze Palsy with Progressive Scoliosis (2); Kyphoscoliosis (37); SEIZURES, SCOLIOSIS, AND MACROCEPHALY SYNDROME (1)
